Disease: Celiac Disease
Species: Homo sapiens
Database: Comparative Toxicogenomics Database
Identifier: MESH:D002446

Marker or mechanism genes (44):
- CCR4 (C-C motif chemokine receptor 4): PMID 20190752
- IL15 (interleukin 15): PMID 23269601
- TFF1 (trefoil factor 1): PMID 30097691
- TNFRSF9 (TNF receptor superfamily member 9): PMID 30097691
- S100A9 (S100 calcium binding protein A9): PMID 30097691
- MMP12 (matrix metallopeptidase 12): PMID 30097691
- LRAT (lecithin retinol acyltransferase): PMID 30097691
- IFNG (interferon gamma): PMID 30097691
- SLC6A14 (solute carrier family 6 member 14): PMID 30097691
- APOC3 (apolipoprotein C3): PMID 30097691
- SOAT2 (sterol O-acyltransferase 2): PMID 30097691
- TNFRSF14 (TNF receptor superfamily member 14): PMID 20190752
- IL21 (interleukin 21): PMID 17558408
- CAPN8 (calpain 8): PMID 30097691
- FCGR3A (Fc gamma receptor IIIa): PMID 30097691
- BACH2 (BACH transcriptional regulator 2): PMID 20190752
- IFI27 (interferon alpha inducible protein 27): PMID 30097691
- ASAH2 (N-acylsphingosine amidohydrolase 2): PMID 30097691
- MMP3 (matrix metallopeptidase 3): PMID 30097691
- PCK1 (phosphoenolpyruvate carboxykinase 1): PMID 30097691
- ZMIZ1 (zinc finger MIZ-type containing 1): PMID 20190752
- CXCL11 (C-X-C motif chemokine ligand 11): PMID 30097691
- GBP5 (guanylate binding protein 5): PMID 30097691
- ICOSLG (inducible T cell costimulator ligand): PMID 20190752
- CD36 (CD36 molecule (CD36 blood group)): PMID 30097691
- HLA-DQA1 (major histocompatibility complex, class II, DQ alpha 1): OMIM 212750
- CXCL9 (C-X-C motif chemokine ligand 9): PMID 30097691
- RUNX3 (RUNX family transcription factor 3): PMID 20190752
- UBD (ubiquitin like modifier D): PMID 30097691
- THEMIS (thymocyte selection associated): PMID 20190752
- LPL (lipoprotein lipase): PMID 30097691
- UPB1 (beta-ureidopropionase 1): PMID 30097691
- HLA-DQB1 (major histocompatibility complex, class II, DQ beta 1): OMIM 212750
- PIWIL2 (piwi like RNA-mediated gene silencing 2): PMID 30097691
- LCN2 (lipocalin 2): PMID 30097691
- TGM2 (transglutaminase 2): PMID 17190764
- UGT1A4 (UDP glucuronosyltransferase family 1 member A4): PMID 30097691
- HLA-DPB1 (major histocompatibility complex, class II, DP beta 1): PMID 17956852
- ACE (angiotensin I converting enzyme): PMID 30097691
- CD80 (CD80 molecule): PMID 20190752
- VNN1 (vanin 1): PMID 30097691
- CXCL10 (C-X-C motif chemokine ligand 10): PMID 30097691
- ETS1 (ETS proto-oncogene 1, transcription factor): PMID 20190752
- APOB (apolipoprotein B): PMID 30097691
